Organism: Homo sapiens
Source: Harmonizome dataset GeneRIF Biological Term Annotations
Set type: biological term
Association: gene-biological term associations from literature-supported statements describing functions of genes
Measurement: association by literature curation

Genes (1449):
CXCL10, AMH, BAG1, F5, AKT1, NCK1, MICA, S100A8, LRP1, DCC, FUS, PRKRA, ERG, NUCLEOLIN, PLA2G6, CLU, CCM2, MIR31, MIR106A, NCR3, F12, IL2, CTSS, CYP19A1, TOP2A,
SIRT1, RHOA, IL12RB2, BRAF, HRAS, ABO, TMSB4X, ILK, NLGN3, TDP2, CADM1, HPGD, MIR200A, THBD, AMACR, ENO2, IDO1, ZBTB7A, IFNA1, STXBP2, MMP9, TECTA, RIGI, AGT, RELA,
IFIT1, ACE2, SDF2L1, ADAM12, NR1I2, CAPN1, TUBG2, AHSA1, PADI4, PTPRC, FOXD1, ADCYAP1, IGFBP3, IL5, MMP13, FGF23, MUC1, GCK, ACE, EGFR, IL6, CYP11B2, REV1, ERBB3, ITGAM,
DGCR8, SCGB1A1, IL6R, IFRD1, ATF4, EIF5A2, SOX4, OPTN, FMOD, REL, LIG4, PML, CLDN5, IFNA2, DPYD, ADIPOQ, ANXA7, GPR143, AMY1B, KCNMA1, PLAU, CD1D, AKR1B1, SIRT2, GSTA4,
S100A9, PRKCD, AKAP13, GJB2, XRCC4, RALB, MIR10A, PRR13, APLN, PTP4A3, GJC1, APOC3, UCHL1, APEX1, NUDT15, NANOS2, HLA-G, ITLN1, SP1, SMARCB1, PRSS21, SCGB3A1, PARK7, POMC, MMP14,
BCAN, CD81, PER1, KCNH5, ISL1, WNT10A, PAEP, PGR, SRD5A1, BHLHE41, HBA1, ELF1, FLT4, IL32, PGGT1B, CD55, TFF2, PNPLA6, INS, DDX46, YY1, CNTF, RUNX2, DLK1, CCL5,
PDPN, SRC, BGLAP, CXCL1, NCOA3, NOD2, PTGFRN, RB1, SATB1, HRG, IFIT3, BAMBI, COPS6, IRS1, CFTR, DDB2, LPIN1, ADRA2B, EDNRA, ATP7A, CLDN7, IFITM3, CDKN2A, ATRX, PON1,
NHERF1, CD9, PDE5A, CHEK1, HAVCR1, FOXM1, PDK2, FAS, POU2F1, PRKCA, MGP, DRD2, NME5, ELAVL1, KIT, HCRT, IFNE, SLC15A1, TRAF2, GCG, ING5, DNMT3A, S100A4, GJB1, ASIC2,
TTR, KLRK1, TF, SNAI1, MAPK14, MBL2, TNFSF4, USF1, NTN1, HSPG2, CEACAM1, DKK1, MGAT1, CTAG1B, PPARG, HTR1B, TACR1, AQP2, ULBP3, FLT3, RHAG, MIR21, IL10RA, IL33, TRMU,
SP7, PTPN11, OTOF, ALPL, KRT74, CABP4, NQO1, SIX1, MPO, MMP7, GYPB, EPHB2, ABCA4, CCN2, LPL, MTOR, SLC6A3, C1QTNF12, MUC16, GADD45A, MUTYH, KLF4, FMO3, SPRR3, CHRNA4,
ANGPT1, ZC3H12A, CRY2, CTSG, LGALS3, APC, SLCO2B1, FGB, HSP90B1, PTGIR, RAD51, MIR145, TAC1, MIR224, TRPV3, ADAM33, ACP5, THBS1, HCN4, VCP, IL21R, NSFL1C, ALDH2, TSHB, KMT2A,
AQP1, CDC6, MST1R, SPAST, CTCFL, FRK, CBL, TOP1, RAMP2, PRPH2, SOCS2, NR1H2, ZG16B, GABRR1, TNFSF9, HTATIP2, ACRBP, NGB, IL17RA, TPH1, TCF3, PREP, TSPAN1, LITAF, ADPRS,
CLCN1, ATR, FOLR1, SRY, CRYBG1, ABCB1, REPS2, SCGB1D2, FUT6, BNIP3, BIRC3, TRAP1, SGK1, PDLIM4, MAT2A, HSP90AA1, TSSK6, ASAH1, PLAT, DYSF, MAPK3, F8, ECT2, TRAF6, BSG,
CCR5, KLF2, RLN1, CTNNB1, CRYBB3, DNAJB1, NPM1, CNR1, GDF9, ADAM28, NTRK2, SFTPA1, TNFRSF1A, RHOB, ETV6, HSP90AB1, BRCA1, HSPA5, ADORA1, ENTPD1, DEFB1, ACO2, SLC4A7, FABP5, HFE,
ICOS, FUT7, CXCL12, RRM1, C4A, WNT7A, MPL, CALCRL, GH1, BLK, EGF, CDC42, ECE1, HR, RAP1A, PCA3, ULBP2, AMY1C, CDK1, CTLA4, PKD1, KRT8, SOX6, KIF20A, RELN,
TARBP2, TGFBI, PLK4, ADGRV1, CDT1, PRKG1, CXADR, FCER2, GLO1, CALR, PIKFYVE, LAMA5, PPARD, SLC5A5, TSR2, NDRG1, ITGB2, TAPBP, LCP1, GHR, SERPINA3, DAPK1, PER2, CEP192, ITGA5,
ABL1, IFNG, FCGRT, MLH1, PTGS2, IKZF4, BAX, B4GALNT2, CORT, ULBP1, CHM, SCGB2A2, NNMT, GFAP, LTA, EFNA1, FABP4, CSTB, CRHR1, ERBB2, HVCN1, BIRC5, MAGEA3, GSR, NQO2,
MIR15B, CHI3L1, NSD1, NBL1, ACAN, MMP1, CDH2, AKAP12, TNFSF12, KEAP1, NLGN4X, IRS2, H3C14, EZH2, ITGA1, BCAR1, SMN2, CAMK2A, FDXR, NOTCH1, CASR, ALK, COMT, CTNNA1, NFYC,
VKORC1, CEBPB, DDT, BCL6, NRL, USF2, JAK3, GNRHR, GHRHR, BGN, ACKR2, WNT1, MIR25, CHRNG, BCOR, PLD2, CENPA, AGER, SCP2, XDH, C1QBP, LYVE1, SMN1, MAOA, SOX9,
ARL6IP5, ATRN, ESR1, IFNB1, RRM2, OTC, HRH4, MMP19, LEPR, CRTC3, ALPP, FCAMR, NUP98, STAT5B, BCR, STAT2, DEAF1, EGR1, DYNLL1, GOLM1, IL1RN, CFH, ENPP2, TNFRSF11B, KCNE4,
ARID3A, IGF2BP3, XAF1, NPY1R, TRPS1, MAGEA2, BAG2, AHR, ADAM17, CDH1, FOXO1, IFNAR2, GPX1, SLC17A3, SOCS7, MAPT, CD8A, CACNA1A, CARD8, TXNIP, MUC2, FERMT3, MB, PHF20, KCNH2,
ORM1, CFLAR, CXCR4, GLI1, RIOX2, MME, RAG1, MAPK9, PLN, GPS2, AQP5, IDH1, PTGES, ETS1, STX4, MTR, APOA1, NANOS3, CNR2, CYP3A4, IL12B, IL21, ACKR3, ZFP36, DEL22Q11.2,
ADAMTS5, HSF1, VIP, BID, CBX5, CYP2C9, ICAM1, OSTM1, HSPB8, BMP2, TNNT2, MYC, CCND1, UGT2B7, TFF1, YWHAE, OXT, CYP11A1, NEDD4L, FBRS, TLR5, IGES, HLA-DQA1, HMGB1, AKAP10,
SOCS1, PLCB1, GRM5, NPPB, ACAT1, GPX4, BMAL1, ACTG1, CCR6, KISS1, GFER, KDR, FCGR2A, MIR9-1, ETV1, RSAD2, DMD, REV3L, RXRA, PRKAG3, HDAC1, SHBG, SNCAIP, INSL3, SNTA1,
ADK, TGFBR1, MIR92B, PLD1, HTT, SLC5A1, LY96, ARRB1, GSX2, SOSTDC1, SLCO1B1, PLP1, RETN, DES, TIA1, ADM, CDK20, GATA4, MYLK, GATA3, CD24, POU4F2, MEFV, TGM2, DAB2IP,
TBXAS1, GBP1, HNF1A, FGF10, ABCD1, RYR1, GATA1, BMI1, CD163, MC1R, CLEC4M, GPI, NRAS, IL17F, NME2, DDIT3, PTGIS, DOP1B, KRAS, IGF2, ASAH2, CRH, ANKK1, RIOK1, P2RX7,
KCND2, RORA, NEDD4, MC4R, NFKB1, TBX21, GREM1, BBC3, KLK3, LINGO2, RASSF1, PECAM1, IQSEC1, GSK3B, FOS, ADRB2, ARRB2, NPTX2, RHOC, FGG, PGF, NEK8, LMX1B, MTHFR, TNFRSF10B,
DLX4, SPARC, PTPN6, MKI67, FCGR2B, PROC, ALB, KIF11, NR1H3, DNMT1, PKD2, MECP2, OVGP1, MYCN, NAMPT, HOXA11, HMOX2, AVP, MIR27A, IL17A, ZAP70, CHGA, TNFSF11, ADAM8, MRC2,
MMP2, CD1B, NUCB2, MYBPC3, EIF2AK2, HULC, UBXN7, CCL2, SERPINE1, NUP205, CHRNA7, RARRES2, SLC22A4, SPINT1, LCN1, IL22, MOG, ROR2, CAV1, SCN5A, ACTA2, NFU1, CXCR3, LPAR2, MIR23A,
TMPRSS4, NTRK1, SF3B1, TGFB1, TFF3, MIR320A, SMAD1, ST14, TNFRSF1B, SLC6A4, ABCG2, DAXX, PRSS8, DCTN4, PDE4A, MAPK1, TERT, NR3C1, LBP, FOXL2, KCNJ11, PTEN, GABRA1, TFR2, LRRK1,
IL23A, BAD, CRYAA, SLCO1B3, PAX6, CD82, TG, HLCS, NR4A2, MYO1A, HBA2, SLC16A1, MT-ATP6, RNF41, ADAMTS9, ABCC1, CBX1, NEWENTRY, HTN3, IRF1, BMP7, SLC19A2, CDX2, GCM1, PLA2G4A,
NTF3, MAT1A, MIR24-1, TFIP11, VEGFA, SLC5A6, WFDC2, EIF2B4, TLR2, IGFBP7, PITX2, ASIC1, PRMT5, STAT4, BDNF, C3, ZYX, CARMIL1, GMNN, PRKAA1, CUEDC2, TUBG1, SPDEF, ADRB1, RWDD3,
NEK1, BP33, GSTT1, ABCC8, RTN4, CD14, BRCA2, HLA-B, FDX1, CDKN1A, MATK, IMPDH1, PEPD, NPC2, DNM2, CEP70, LBR, HIC1, BEST1, SLC22A5, SSTR2, MAGEA1, SCGB2A1, NAT2, HIPK2,
CYP1A1, MSH6, TARDBP, HMGA1, CDC25C, PRM2, EDN1, IL23R, TNF, RRAD, VCAN, UGT1A9, CCL3, MAPK8, MT1F, PPIA, ITGB3, CDH22, FCN2, SLC22A12, CHFR, PPL, ALDH3B1, RHBG, GIP,
MET, ABCA1, YWHAZ, SYT6, TIMP3, CD79A, ADAP1, CREB1, DROSHA, CACNA1C, AMER2, CDH13, CCRL2, FGFR1, GDF15, TEK, PIK3C2A, MAP3K4, MAGEA12, CD3G, PCGEM1, BAG6, SMARCC1, KISS1R, FRMD7,
IGFBP1, CAPN3, SLC26A4, GRK5, GNB3, ASPM, TP53, STAT3, BACE1, SPP1, GSTM1, CD209, LGALS13, JUNB, VWF, RET, FHIT, PRDX2, SLC7A5, MIR146A, CALCA, APP, NR4A1, GNRH1, GBF1,
CXCR6, TREM1, ACTN3, PLAUR, MIR17, CISD2, PHPT1, AVPR2, POLR2A, CX3CR1, WDR3, HSPD1, ACTB, AGXT, TSLP, CEP152, VTCN1, PYY, CD86, KLHL1, PARP1, GABRB2, MIRLET7C, TNFSF15, GAD2,
ELN, CD38, PAPPA, CLCN2, CRYBB2, APOE, COL1A1, TNFRSF8, IL10, IGF1, PROM1, SLC25A1, DPP8, GCLC, CHN2, TP53BP1, FLT1, MAD2L1, F2R, CASP1, OPRM1, NUTM1, SOCS3, CP, AXL,
ANGPT2, MDM2, FAF1, AGR2, EDNRB, ITGAV, L1CAM, CSF1, IL7R, PLIN3, BCKDHB, ALOX12, AMELX, GUCY2D, TNC, WFS1, DARS1, NES, TFAP2A, MDFIC, ITGA3, DBI, FASN, PRTN3, CALHM1,
CD4, DPAGT1, SCD5, MVP, PRLR, MIR301A, PTGS1, TLR3, CPB2, DBT, CAMP, FCHSD2, BTG2, HSPA1L, DRD4, HIF1A, KAT2B, SYK, CX3CL1, PTK2, TCF7L2, MUC5B, LRP5, HGF, CDKN1B,
KLK11, RETREG1, ADH1B, CA2, MMP3, SLC9A1, MIR29A, IL1B, F13A1, OPA1, RAB1B, PPARGC1A, CYP2C8, MCFD2, CIC, LCN2, TFRC, GHRL, TRPC3, YBX1, DBH, PDCD1, HPRT1, ALOX5, TRIM33,
SELP, MAML2, NPHS2, ERBB4, TRIM13, ACTA1, F2, HSPA1A, RAMP1, MBD1, CLEC16A, RUNX1, MIR222, HP, IL12A, KPNB1, PINK1, CD44, RALA, HTR3C, RNLS, EPCAM, HAMP, ITGB5, DICER1,
PRAME, LYZ, TWIST1, DPP9, LCK, CBX7, LPCAT3, CTTN, PCCA, BCHE, PGK1, BANK1, IRF6, ERCC2, IL2RG, MASP2, AOC3, GRK2, CYP24A1, FTL, HTR2A, SLC1A3, DHCR24, SH2D4A, MID1,
TBX5, CD274, TRPV2, TRPV4, CHIT1, MAP1LC3A, GJA1, FGF12, PDGFRB, JUN, SOD2, SCN1A, FGFR3, FGFR2, RYR2, SCEL, EPO, PPM1D, GSTP1, SNCA, TSHR, F2RL1, MTAP, BCL2, CCL20,
IDH2, VCAM1, NOX4, CD80, AMY1A, CDKN2C, G6PD, ADAM10, LDLR, PF4, CEL, B2M, CHRM2, PXN, TMPRSS2, IL4R, ARMS2, TIAL1, HOXA10, PIK3CA, HLA-C, GCNT1, IL1A, TCOF1, LGR5,
ALCAM, COL18A1, SREBF2, HOXB13, CTSK, IL16, F7, SAA2, VDR, RS1, CXCL8, CYP2A6, TMSB10, JAK2, MIR95, SOD1, ANG, IGF1R, HOXB9, HCN1, FGF1, ANXA1, CDH5, NDRG2, PDIA2,
MIR20A, ERCC4, NR3C2, PCNA, BCL2L1, KCNIP2, BDKRB1, ADORA2A, IL2RA, GSTZ1, SFTPD, CASP3, TLR4, HBB, PAX8, AURKC, CDKN2B, SMAD3, TNFSF13B, PIGK, WRN, CEMP1, TPM1, CTH, FCN3,
XRCC3, AICDA, CYLD, MIR22, PER3, GCNT3, CENPB, CHD1L, KRT19, OGG1, IRS4, PON3, TP63, TAF4B, ALDH1A1, APOB, HDAC11, CFL1, VIM, MAPRE1, PRM1, DMBT1, MTTP, MIR328, DIABLO,
IL4, SNRPA, NOS3, RANBP2, KLRD1, CYP2E1, INSIG2, CLDN3, CYP17A1, PTPN1, NGF, PLA2G7, COL4A5, AXIN2, BCL11A, RALBP1, MPZ, CLDN1, CXCL3, CAT, HMOX1, BDKRB2, PLCE1, KNG1, ENAM,
HMGCR, FOXA1, CAMK2D, EWSR1, PKM, APOA5, UGCG, IL7, RARB, ADAMTS13, MCL1, DAOA, IKZF3, ERCC1, SGSH, PRKCZ, MIR205, LAT, MIR221, SERPINA1, ITGB1, F3, P2RY2, CD34, GLA,
SLC30A8, ACVRL1, HLX, GFPT1, LEP, SMC1A, HDAC2, TNFRSF4, MXI1, INHA, PAX2, MACC1, FGD1, ID1, DAB1, IRAK1, FMO1, FSHB, FUBP1, IGFBP4, SLC31A1, KCNE2, LPAR1, CD247, MBD2,
AMHR2, TNFRSF11A, RXFP2, TYMS, MSH2, BCKDHA, SLC19A1, IBSP, KRT18, CDA, CYBRD1, PTHLH, CCL7, CD40LG, ARHGEF26, VEGFC, GJA4, DRD5, STAT1, TH, GRIK2, EPHB4, PEBP1, FGF2, BCL3,
AURKA, PRKDC, PDPK1, ESR2, CYP3A5, SLC40A1, RNASEL, CLOCK, MIR190A, MAGED1, NOTCH3, PPARA, NEIL2, PTH, SP110, IL1R1, DPP4, P2RX1, HES1, WT1, SMAD4, COL3A1, MYO3A, MXD3, IL18,
SCN4A, FBLIM1, ALDH1L1, H2AX, DDX3X, PRKCE, MUC5AC, CFB, SOX2, TNFSF10, PRKD1, CEACAM5, GPC3, ATM, MAL2, EIF2AK1, GNAS, KHDRBS1, ATXN2, FMR1, DSPP, ENG, RPL19, VSNL1, CYP2C19,
UCP2, TNKS, XRCC1, UBAP1, NR5A2, UGT1A1, PI3, IGFBP2, MDC1, AFP, CCL4, FOXP3, SHH, UTRN, SOX5, TMEM14A, CDK2, SMPD1, FXN, VAV1, PHLPP1, F9, SRGAP2, USP42, RGCC,
TNFRSF9, CD40, AR, SYF2, GCH1, HDAC7, OXTR, PBK, MCAM, SNAPIN, IFNAR1, IRAK2, CASP8, UGT1A6, TLR7, CHEK2, LGALS7, ASAP3, F13B, TOP2B, VMP1, CDK4, BST1, INSR, HOXB4,
PNP, PDCD4, BMP4, MAP3K14, PSAP, FGFR4, QSOX1, TRPA1, TAC4, DOT1L, RBM3, AQP3, SCN3A, MGMT, APCS, NR1I3, FTO, SEMA6B, RAC1, LRRK2, CA9, CD99, KCNH1, NFKBIA, NPPA,
CCNDBP1, SPHK1, XYLT2, CCL18, VDAC1, FLOT1, IL13, RHCG, CRP, MICB, NAPSA, POSTN, STK11, NRDC, ELANE, PLAC1, ANGPTL4, CDC73, ABCG1, KLF9, S100B, MIR182, PSEN1, FIZ1

Gene set: time
